# sister chromatid biorientation

Organism: Gallus gallus
Source: Gene Ontology annotations
Aspect: biological process
Evidence codes: IEA electronic annotation

The cell cycle process in which sister chromatids establish stable attachments to microtubules emanating from opposite spindle poles.

Genes annotated directly (2):
- CHAMP1 (chromosome alignment maintaining phosphoprotein 1): involved in, IEA
- RB1 (RB transcriptional corepressor 1): involved in, IEA

Identifier: GO:0031134
Synonyms: chromosome biorientation; sister kinetochore biorientation
Parent terms: is a attachment of spindle microtubules to kinetochore; part of sister chromatid segregation
